sphingosine-1-phosphate receptor signaling pathway
Sus scrofa, Gene Ontology annotations

A G protein-coupled receptor signaling pathway initiated by sphingosine-1-phosphate binding to its receptor on the surface of a cell, and ending with the regulation of a downstream cellular process, e.g. transcription.

Identifier: GO:0003376
Synonyms: S1P receptor signaling pathway; S1P-activated G-protein coupled receptor signaling pathway; S1P-activated GPCR signaling pathway; S1P-stimulated signal transduction pathway
Parent terms: is a G protein-coupled receptor signaling pathway; is a sphingolipid mediated signaling pathway
Aspect: biological process
Evidence codes: IBA biological aspect of ancestor; IEA electronic annotation

Genes annotated directly (3):
- S1PR1 (sphingosine-1-phosphate receptor 1): involved in, IBA; IEA
- S1PR2 (sphingosine-1-phosphate receptor 2): involved in, IBA; IEA
- SPNS2 (SPNS lysolipid transporter 2, sphingosine-1-phosphate): involved in, IBA

Genes annotated directly: involved in, IEA (11):
EZR, GPR3, GPR6, LOC110255904, PIK3CB, PIK3CG, S1PR3, S1PR4, S1PR5, SPHK1, SPHK2
